Swine vesicular disease virus (STRAIN H/3 '76): curated Gene Ontology annotations
Source: UniProt-GOA
Evidence codes: ISS sequence or structural similarity

host cell cytoplasm (cellular component, GO:0030430)
- P16604 (Genome polyprotein): located in, ISS

host cell nucleus (cellular component, GO:0042025)
- P16604: located in, ISS

ribonucleoside triphosphate phosphatase activity (molecular function, GO:0017111)
- P16604: enables, ISS

positive stranded viral RNA replication (biological process, GO:0039690)
- P16604: involved in, ISS

symbiont-mediated activation of host autophagy (biological process, GO:0039520)
- P16604: involved in, ISS

symbiont-mediated suppression of host mRNA export from nucleus (biological process, GO:0039522)
- P16604: involved in, ISS

symbiont-mediated suppression of host translation initiation (biological process, GO:0039606)
- P16604: involved in, ISS
